multiple epiphyseal dysplasia 5
Rattus norvegicus, Alliance of Genome Resources disease annotations

A multiple epiphyseal dysplasia that has material basis in heterozygous mutation in the MATN3 gene on chromosome 2p24.

Identifier: DOID:0070299
Synonyms: BHMED; bilateral hereditary microepiphyseal dysplasia; EDM5; multiple epiphyseal dysplasia, MATN3-related; MULTIPLE EPIPHYSEAL DYSPLASIA TYPE 5
Parent terms: is a autosomal dominant disease; is a multiple epiphyseal dysplasia
Evidence codes: IEA electronic annotation

Associated genes (1):
- Matn3 (matrilin 3): implicated via orthology, IEA based on MATN3 (Hsa), Matn3 (Mmu)
